GO term: ribonucleoprotein complex localization
Species: Canis lupus familiaris
Database: Gene Ontology annotations
Description: Any process in which a ribonucleoprotein complex is transported to, or maintained in, a specific location within a cell.
Identifier: GO:0071166
Synonyms: cellular ribonucleoprotein complex localization; establishment and maintenance of ribonucleoprotein complex localization; ribonucleoprotein complex localisation; RNP localization
Parent terms: is a cellular localization
Aspect: biological process
Evidence codes: IEA electronic annotation

Genes annotated directly (1):
- PRPF31 (pre-mRNA processing factor 31): involved in, IEA
